protein urmylation
Bos taurus, Gene Ontology annotations

Covalent attachment of the ubiquitin-like protein URM1 to another protein.

Identifier: GO:0032447
Parent terms: is a protein modification by small protein conjugation
Aspect: biological process
Evidence codes: IBA biological aspect of ancestor; IEA electronic annotation

Genes annotated directly (5):
- CTU1 (cytosolic thiouridylase subunit 1): involved in, IEA
- CTU1B (cytosolic thiouridylase subunit 1B): involved in, IEA
- CTU2 (cytosolic thiouridylase subunit 2): involved in, IEA
- MOCS3 (molybdenum cofactor synthesis 3): involved in, IBA
- URM1 (ubiquitin related modifier 1): involved in, IBA; IEA
